Organism: Mus musculus
Source: Gene Ontology annotations
Aspect: biological process
Evidence codes: IBA biological aspect of ancestor; IEA electronic annotation; ISO sequence orthology; ISS sequence or structural similarity

Genes annotated directly (5):
- Rhcg (Rh family C glycoprotein): involved in, IEA
- Aqp6 (aquaporin 6): involved in, IEA
- Rhag (Rh associated glycoprotein): involved in, ISS; IEA; ISO
- Rhbg (Rh family B glycoprotein): involved in, IEA
- Aqp1 (aquaporin 1): involved in, ISS; IBA; IEA; ISO

GO term: carbon dioxide transmembrane transport
The process in which carbon dioxide (CO2) is transported across a membrane.
Identifier: GO:0035378
Synonyms: carbon dioxide membrane transport
Parent terms: is a carbon dioxide transport; is a transmembrane transport
